AT hook DNA bd
Homo sapiens, Enrichr library Pfam InterPro Domains

Set type: genes whose proteins contain a domain or belong to a family
Resource: ftp://ftp.ebi.ac.uk/pub/databases/interpro/

Genes (20):
- HMGA2 (high mobility group AT-hook 2)
- PDS5B (PDS5 cohesin associated factor B)
- HMGA1 (high mobility group AT-hook 1)
- MLL4
- KMT2C (lysine methyltransferase 2C)
- KMT2A (lysine methyltransferase 2A)
- AHDC1 (AT-hook DNA binding motif containing 1)
- ZBTB24 (zinc finger and BTB domain containing 24)
- AHCTF1 (AT-hook containing transcription factor 1)
- MECP2 (methyl-CpG binding protein 2)
- PATZ1 (POZ/BTB and AT hook containing zinc finger 1)
- PRR12 (proline rich 12)
- BOD1L1 (biorientation of chromosomes in cell division 1 like 1)
- DOT1L (DOT1 like histone lysine methyltransferase)
- ASH1L (ASH1 like histone lysine methyltransferase)
- GLYR1 (glyoxylate reductase 1 homolog)
- SRCAP (Snf2 related CREBBP activator protein)
- ZNF524 (zinc finger protein 524)
- PHF21A (PHD finger protein 21A)
- IPR000637
